RMDL
Caenorhabditis elegans, WormBase anatomy annotations

Ring motor neuron/interneuron, many synapses

Identifier: WBbt:0005037
Parent terms: is a lateral ganglion left neuron; is a RMD; is a head neuron; is a embryonic cell

Genes expressed here (44):
- acc-1 (Acetylcholine-gated chloride channel subunit acc-1;Ligand-gated ion channel 50): WBPaper00049020 | enriched, WBPaper00061340; WBPaper00061651; WBPaper00065841
- ace-3 (Carboxylic ester hydrolase): WBPaper00049020
- ace-4 (Carboxylic ester hydrolase): WBPaper00049020
- add-1 (Adducin-related protein 1;Class II aldolase/adducin N-terminal domain-containing protein): WBPaper00040733
- cam-1 (Tyrosine-protein kinase receptor cam-1): WBPaper00003851
- cank-26 (Cilia- and flagella-associated protein 157): WBPaper00024994 | enriched, WBPaper00061340
- ceh-48 (One cut domain family member): WBPaper00060123 | enriched, WBPaper00061340
- cho-1 (High-affinity choline transporter 1): WBPaper00049020 | enriched, WBPaper00061340; WBPaper00061651; WBPaper00065841
- cog-1 (Homeobox domain-containing protein): WBPaper00060123 | enriched, WBPaper00061651; WBPaper00065841
- dop-6 (G-protein coupled receptors family 1 profile domain-containing protein): WBPaper00050525; WBPaper00060815
- egl-4 (cGMP-dependent protein kinase;cGMP-dependent protein kinase egl-4): WBPaper00005621; WBPaper00005774
- gab-1 (Gamma-aminobutyric acid receptor subunit beta): WBPaper00050266
- glc-3 (Ig-like domain-containing protein): WBPaper00060815 | enriched, WBPaper00065841
- glr-1 (Glutamate receptor 1): WBPaper00004567; WBPaper00002308; WBPaper00002309; 2 more | enriched, WBPaper00061340; WBPaper00061651; WBPaper00065841
- glr-4 (GLutamate Receptor family (AMPA)): WBPaper00004567; WBPaper00060815 | enriched, WBPaper00061340
- glr-5 (GLutamate Receptor family (AMPA)): WBPaper00004567 | enriched, WBPaper00061340; WBPaper00061651; WBPaper00065841
- goa-1 (Guanine nucleotide-binding protein G(o) subunit alpha): WBPaper00002141 | enriched, WBPaper00061340
- gpa-11 (Guanine nucleotide-binding protein alpha-11 subunit): uncertain, WBPaper00060815
- grk-2 (G protein-coupled receptor kinase 2): WBPaper00053144
- lad-2 (Ig-like domain-containing protein;Neuroglian): WBPaper00060815 | enriched, WBPaper00061340
- lgc-37 (Ligand-Gated ion Channel): WBPaper00050266
- lgc-51 (Ligand-Gated ion Channel): WBPaper00061787 | enriched, WBPaper00061340; WBPaper00065841
- lgc-52 (Ligand-gated ion channel 50): WBPaper00061787 | enriched, WBPaper00061340; WBPaper00065841
- lgc-55 (Ligand-Gated ion Channel): WBPaper00033406 | enriched, WBPaper00065841
- lim-4 (LIM/homeobox protein lim-4): WBPaper00003593 | enriched, WBPaper00061340
- magi-1 (Guanylate kinase;Membrane-associated guanylate kinase, WW and PDZ domain-containing protein 2;PDZ domain-containing protein): WBPaper00032939
- mgl-1 (G-protein coupled receptors family 3 profile domain-containing protein;putative metabotropic glutamate receptor mgl-1): WBPaper00052914; WBPaper00060815 | enriched, WBPaper00061340; WBPaper00065841
- mpz-1 (PDZ domain-containing protein): WBPaper00028370 | enriched, WBPaper00061340
- msi-1 (RNA-binding protein Musashi homolog 1): WBPaper00045009
- nmr-1 (LITAF domain-containing protein): WBPaper00060815 | enriched, WBPaper00061340
- oig-1 (Immunoglobulin domain-containing protein oig-1): enriched, WBPaper00065841 | uncertain, WBPaper00060815
- pxf-1 (Rap guanine nucleotide exchange factor;Rap guanine nucleotide exchange factor 2): WBPaper00024891 | enriched, WBPaper00061340
- rig-5 (Ig-like domain-containing protein): WBPaper00046353 | enriched, WBPaper00061651; WBPaper00065841
- rig-6 (Contactin rig-6): WBPaper00033047
- sax-3 (Protein sax-3): WBPaper00002997; WBPaper00060815 | enriched, WBPaper00061340
- ser-1 (G-protein coupled receptors family 1 profile domain-containing protein): WBPaper00028370
- sri-21 (Serpentine Receptor, class I): WBPaper00053510 | enriched, WBPaper00065841
- unc-17 (Vesicular acetylcholine transporter unc-17): WBPaper00049020 | enriched, WBPaper00061340; WBPaper00065841
- unc-42 (Homeobox protein unc-42): WBPaper00003555; WBPaper00049020; WBPaper00060123; 2 more | enriched, WBPaper00061340; WBPaper00061651; WBPaper00065841
- unc-7 (Innexin;Innexin unc-7): WBPaper00034741 | enriched, WBPaper00061340
- vem-1 (Protein vem-1): WBPaper00024484
- wrk-1 (Ig-like domain-containing protein): WBPaper00033047
- zag-1 (Zinc finger E-box-binding homeobox protein zag-1): WBPaper00055360; WBPaper00060123
- zfh-2 (Zinc Finger and Homeobox;Zinc finger homeobox protein 4;Zinc finger protein): WBPaper00060123 | enriched, WBPaper00061340; WBPaper00065841

Genes expressed here: enriched, WBPaper00065841 (123):
- C14F11.7 (EB domain-containing protein)
- elo-8 (Elongation of very long chain fatty acids protein;Very-long-chain 3-oxoacyl-CoA synthase)
- lin-18 (Inactive tyrosine-protein kinase RYK)
- H01G02.3 (Activin_recp domain-containing protein)
- Y22D7AR.12 (pseudo)
- pde-1 (Phosphodiesterase;putative 3',5'-cyclic phosphodiesterase pde-1)
- F46C5.7 (uncharacterized protein)
- fbxb-66 (F-box domain-containing protein)
- tol-1 (TIR domain-containing protein)
- qui-1 (Protein qui-1)
- cpna-1 (Copine family protein 1)
- ckr-2 (G-protein coupled receptors family 1 profile domain-containing protein)
- sru-26 (Serpentine Receptor, class U;Serpentine receptor class U-26)
- glc-4 (Glutamate-gated ChLoride channel)
- npr-16 (G-protein coupled receptors family 1 profile domain-containing protein)
- F52D10.2 (PID domain-containing protein)
- nmur-1 (G-protein coupled receptors family 1 profile domain-containing protein)
- F17E9.19 (pseudo)
- C13F10.5 (SAYSvFN domain-containing protein)
- nssp-87 (Neuropeptide-Like Protein)
- C42D4.13 (Ground-like domain-containing protein)
- Y41D4B.24 (G-protein coupled receptors family 1 profile domain-containing protein)
- ilys-4 (lysozyme)
- F40A3.4 (Envelope glycoprotein N)
- dgk-3 (putative diacylglycerol kinase 3)
- unc-77 (Sodium leak channel NALCN)
- lgc-40 (Ligand-Gated ion Channel)
- pes-4 (K Homology domain-containing protein)
- C48D1.7 (pseudo)
- ser-4 (G-protein coupled receptors family 1 profile domain-containing protein)
- trp-1 (Transient receptor ion channel domain-containing protein;Transient-receptor-potential-like protein)
- cah-2 (Putative carbonic anhydrase-like protein 2)
- ptrg-1 (Tyrosine-protein phosphatase 4)
- Y53F4B.12 (Amino acid permease/ SLC12A domain-containing protein)
- irk-3 (IRK_C domain-containing protein;Inward rectifier potassium channel C-terminal domain-containing protein)
- nlp-11 (Neuropeptide-like peptide 11)
- cwn-2 (Protein Wnt-2)
- F36D4.4 (G-protein coupled receptors family 1 profile domain-containing protein)
- mgl-2 (G-protein coupled receptors family 3 profile domain-containing protein)
- linc-165 (ncRNA)
- F13H10.5 (glycerophosphocholine cholinephosphodiesterase)
- kvs-5 (BTB domain-containing protein)
- F36G3.3 (LITAF domain-containing protein)
- upp-1 (Uridine and thymidine phosphorylase)
- F46A8.11 (DUF7154 domain-containing protein)
- pll-1 (Phosphoinositide phospholipase C)
- C13F10.6 (FTH domain-containing protein)
- lron-11 (eLRR (extracellular Leucine-Rich Repeat) ONly)
- lrch-1 (Calponin-homology (CH) domain-containing protein)
- frpr-15 (G-protein coupled receptors family 1 profile domain-containing protein)
- npr-25 (G-protein coupled receptors family 1 profile domain-containing protein)
- cah-5 (Putative carbonic anhydrase 5)
- him-6 (RecQ-like DNA helicase blm-1)
- npr-32 (G-protein coupled receptors family 1 profile domain-containing protein)
- ZC21.6 (uncharacterized protein)
- hgo-1 (Homogentisate 1,2-dioxygenase)
- H43I07.4 (uncharacterized protein)
- T12D8.9 (Protein PFC0760c-like)
- clh-2 (Chloride channel protein)
- dmsr-6 (G-protein coupled receptors family 1 profile domain-containing protein)
- F02A9.1 (uncharacterized protein)
- acr-17 (AcetylCholine Receptor;Neur_chan_memb domain-containing protein)
- shn-1 (Protein shank)
- atic-1 (Bifunctional purine biosynthesis protein ATIC;Phosphoribosylaminoimidazolecarboxamide formyltransferase)
- F52C9.5 (uncharacterized protein)
- tni-1 (Troponin I 1)
- hum-8 (Myosin motor domain-containing protein)
- F49E10.4 (Mitochondria-eating protein)
- B0024.3 (CX domain-containing protein)
- T01B10.5 (uncharacterized protein)
- srsx-3 (G-protein coupled receptors family 1 profile domain-containing protein)
- F41E7.9 (RING-type domain-containing protein)
- gst-11 (glutathione transferase)
- Y18H1A.18 (Ovule protein)
- cdh-1 (Cadherin domain-containing protein)
- nssp-77 (Neuropeptide-Like Protein)
- ncs-5 (EF-hand domain-containing protein)
- F46B6.9 (uncharacterized protein)
- R07E3.6 (Prion-like-(Q/N-rich)-domain-bearing protein)
- F46A8.1 (pseudo)
- ced-11 (Protein ced-11)
- dop-1 (Dopamine receptor 1)
- nssp-42 (DUF148 domain-containing protein)
- sphr-1 (G-protein coupled receptors family 1 profile domain-containing protein)
- spe-46 (uncharacterized protein)
- ZK1236.12 (ncRNA)
- nssp-15 (uncharacterized protein)
- linc-94 (ncRNA)
- kvs-3 (BTB domain-containing protein)
- F53A2.1 (DUF19 domain-containing protein)
- C09G5.13 (DUF19 domain-containing protein)
- ltah-1.2 (Peptidase M1 leukotriene A4 hydrolase/aminopeptidase C-terminal domain-containing protein)
- gopc-1 (Golgi-associated PDZ and coiled-coil motif-containing protein)
- dmsr-2 (G-protein coupled receptors family 1 profile domain-containing protein)
- shl-1 (BTB domain-containing protein)
- T19C4.10 (pseudo)
- glb-10 (Globin domain-containing protein)
- trp-2 (Transient receptor ion channel domain-containing protein)
- tkr-1 (putative G-protein coupled receptor tkr-1)
- Y71G12B.31 (Protein-tyrosine phosphatase;Tyrosine-protein phosphatase)
- nmur-2 (Neuromedin U receptor homolog nmur-2)
- Y76B12C.9 (NUP50 domain-containing protein)
- avr-14 (Ig-like domain-containing protein;Neurotransmitter-gated ion-channel ligand-binding domain-containing protein)
- maf-1 (Neural retina-specific leucine zipper protein)
- gbb-2 (Gamma-aminobutyric acid type B receptor subunit 2)
- Y41C4A.1 (pseudo)
- F38B6.6 (Protein O-mannosyl-transferase F38B6.6)
- lgc-50 (Ligand-gated ion channel 50)
- nlp-53 (Neuropeptide-Like Protein)
- zmp-6 (Peptidase metallopeptidase domain-containing protein)
- CC8.2 (Protein phosphatase 1 regulatory subunit)
- C50C3.5 (putative calcium-binding protein C50C3.5)
- nssp-50 (uncharacterized protein)
- F40A3.7 (G-protein coupled receptors family 1 profile domain-containing protein)
- ZC266.1 (G-protein coupled receptors family 1 profile domain-containing protein)
- nlp-1 (Neuropeptide-like protein 1)
- cha-1 (Choline O-acetyltransferase)
- M195.2 (Activated in Blocked Unfolded protein response;Cysteine rich repeat-containing domain protein)
- F46A8.9 (pseudo)
- C54E4.1 (uncharacterized protein)
- C48D1.9 (VHS domain-containing protein)
- agr-1 (Agrin)
- C50E3.6 (Ig-like domain-containing protein)

Genes expressed here: WBPaper00060123 (13):
ceh-100 ceh-21 ceh-30 ceh-38 ceh-39 ceh-41 ceh-44 ceh-58 ceh-74 ceh-82 ceh-88 ceh-89 nsy-7

Genes expressed here: WBPaper00060815 (4):
- ser-2 (G-protein coupled receptors family 1 profile domain-containing protein;Tyramine receptor Ser-2)
- unc-8 (Degenerin unc-8)
- acr-5 (Acetylcholine receptor subunit alpha-type acr-5)
- srv-32 (G-protein coupled receptors family 1 profile domain-containing protein)

Genes expressed here: enriched, WBPaper00061340 (223):
syg-2, Y18H1A.11, prmn-1, sol-2, clip-1, C31H1.1, C27B7.9, nape-2, F57B7.2, egl-36, sto-2, rimb-1, ZK1067.4, F36H1.11, unc-1, F55C10.5, glb-6, nrx-1, lgc-54, his-35, pod-1, glt-6, K09F6.13, tre-3, unc-18,
twk-35, F30F8.1, glb-18, F58H7.1, asp-4, Y41E3.7, klp-4, F33G12.6, F54E4.3, T25F10.3, kel-1, far-1, F56F10.2, inpp-1, F21D5.9, flp-6, hil-7, ddr-1, F28E10.1, T10B5.4, acdh-6, nssp-60, cdka-1, ncs-2, cdh-8,
grl-20, Y54G2A.26, K03A1.4, T01C1.4, Y64G10A.7, F36H9.7, dyc-1, K10C8.4, nssp-51, marc-5, F39B2.3, tsp-20, jip-1, B0222.15, jkk-1, C16E9.2, Y54E10BL.3, twk-40, F41G3.5, unc-79, Y97E10C.1, mab-20, F09B9.5, acr-16, uev-1,
Y51F10.4, sqst-4, rab-3, madd-4, unc-38, M176.4, nlf-1, ten-1, ZK287.1, T08B2.15, lst-4, gcy-28, K08E7.6, T10B5.10, his-41, F39E9.6, srv-31, nssp-11, calf-1, tmem-132, R07G3.8, gtnt-50, rgs-6, K08C9.5, C01G5.25,
gpr-158, idpp-6, ZC84.7, sox-3, F21D12.3, Y6B3B.7, mfsd-6, lec-3, C06G3.3, shw-3, unc-9, hot-2, acr-12, hot-8, F22B5.4, T16A9.5, F16F9.1, T27A10.2, dhrr-1, cls-3, ceh-6, igcm-4, R04E5.7, nlg-1, F36H1.3,
F46B6.2, sto-4, nssp-70, efn-2, tag-180, pdfr-1, C29H12.6, T16H12.2, col-175, lgc-39, ZC15.10, unc-53, set-11, K10C9.1, mps-2, unc-41, W01C8.5, ptl-1, ric-19, tppp-1, rab-19, F55C12.4, max-1, F32D8.15, ric-3,
Y32H12A.7, fmi-1, nca-2, unc-104, C24A3.2, pct-1, rpy-1, F58H1.5, Y32H12A.6, ZC443.2, nanp-1, irk-1, ZC443.3, che-12, acr-2, casy-1, npr-13, C25F9.15, ZC443.4, F55D10.4, F40G9.9, C14A11.5, jnk-1, unc-14, nlp-15,
cla-1, ceh-9, frm-3, F32B4.5, stg-2, cah-6, ape-1, marc-4, ptr-5, F57C7.4, fem-1, F31B12.4, cfz-2, T11F9.1, far-2, C03A3.1, cnnm-3, acl-11, par-1, frpr-5, dhs-17, Y50D4B.1, W05H12.1, R12B2.8, sto-6,
C27D6.1, bug-1, cah-4, lurp-1, nrsn-1, nep-21, unc-10, acr-18, nssp-56, glb-33, ceh-32, tbc-7, lgc-4, B0416.3, zig-8, ccdc-149, atln-2, nlp-56, nmr-2, rabi-1, F21C10.3, tbc-18, unc-57

Genes expressed here: enriched, WBPaper00061340; WBPaper00061651; WBPaper00065841 (20):
- B0563.6 (G-protein coupled receptors family 1 profile domain-containing protein;putative G-protein coupled receptor B0563.6)
- C15C8.5 (DUF7622 domain-containing protein)
- C23H3.9 (Lactamase_B domain-containing protein;MBL fold metallo-hydrolase;Metallo-beta-lactamase domain-containing protein)
- C31H5.5 (uncharacterized protein)
- egl-21 (Carboxypeptidase E)
- F47B10.8 (MARVEL domain-containing protein)
- flp-9 (KPSFVRF-amide 2)
- hot-5 (Homolog of Odr-2 (Two))
- lgc-47 (Ligand-gated ion channel 50)
- lron-5 (LRRCT domain-containing protein)
- nlp-64 (Neuropeptide-Like Protein)
- nlp-9 (Neuropeptide-Like Protein)
- nssp-33 (DUF19 domain-containing protein)
- odr-2 (Homolog of Odr-2 (Two);Protein quiver;Protein sleepless)
- pghm-1 (putative peptidylglycine alpha-hydroxylating monooxygenase 1)
- R12G8.1 (Phorbol-ester/DAG-type domain-containing protein)
- srlf-7 (SXP/RAL-2 family protein Ani s 5-like cation-binding domain-containing protein)
- stg-1 (STarGazin (mammalian calcium channel) homolog)
- ugt-50 (Putative UDP-glucuronosyltransferase ugt-50;UDP-glucuronosyltransferase;glucuronosyltransferase)
- Y47D3A.34 (AcidPPc domain-containing protein)

Genes expressed here: enriched, WBPaper00061340; WBPaper00065841 (28):
Y44A6D.6, lgc-58, lin-2, K06A4.2, neto-1, lron-13, fkh-10, sol-1, twk-48, ser-5, unc-75, nssp-84, nssp-40, iglr-1, ser-6, cpna-5, acc-4, ZK742.6, gar-2, Y73B6BL.270, Y38H6A.5, sng-1, D1005.6, ast-1, B0228.1,
flp-18, B0198.2, nssp-58

Genes expressed here: enriched, WBPaper00061340; WBPaper00061651 (8):
- F46C5.4 (uncharacterized protein)
- nlp-21 (Neuropeptide-Like Protein)
- tpan-1 (Antitoxin)
- AH9.6 (uncharacterized protein)
- tent-5 (polynucleotide adenylyltransferase)
- sbt-1 (Neuroendocrine protein 7B2)
- W02C12.2 (CX3C2 protein;Proteolipid protein 2)
- pgal-1 (putative peptidyl-alpha-hydroxyglycine alpha-amidating lyase pgal-1)

Genes expressed here: enriched, WBPaper00061651; WBPaper00065841 (13):
- amt-3 (Putative ammonium transporter 3)
- cutl-15 (ZP domain-containing protein)
- flp-19 (WANQVRF-amide)
- flp-22 (SPSAKWMRF-amide 3)
- kvs-1 (BTB domain-containing protein)
- kvs-2 (BTB domain-containing protein)
- nssp-19 (Neuropeptide-Like Protein)
- nssp-82 (Neuropeptide-Like Protein)
- pkc-2 (Protein kinase C;Protein kinase C-like 2)
- R01H2.7 (Calsyntenin-1-like)
- rabr-1 (RAB family)
- tsp-7 (Tetraspanin)
- Y53F4B.51 (uncharacterized protein)

Genes expressed here: enriched, WBPaper00061651 (21):
atp-6, cab-1, ctc-1, ctc-2, ctc-3, F44E5.4, F44E5.5, gpd-2, his-37, linc-11, linc-25, lron-9, ND1, pccb-1, snt-4, sto-5, T19D12.6, twk-43, Y41C4A.17, Y53F4B.45, ZC449.4
